# positive regulation of type I interferon-mediated signaling pathway

Organism: Homo sapiens
Source: miEAA, miRPathDB GO Biological process mature

microRNAs (3):
- hsa-miR-155-5p
- hsa-miR-146a-5p
- hsa-miR-186-5p
